# GTEx Breast 20-29 vs 40-49

Organism: Homo sapiens
Source: Harmonizome dataset GTEx Tissue-Specific Aging Signatures
Set type: tissue sample
Association: gene-tissue sample associations by differential expression of gene across tissue samples
Measurement: gene expression by RNA-seq

aging signature described by "GTEx [Tissue] [Background Age] vs [Sample Age]" (Genotype Tissue Expression)

Increased expression (250):
GRM7 BICD1 MS4A4A FBXL7 AZF1 PLCG1 FLYWCH1 RBPJ CD209 BTK PFN1P2 PLXDC2 PKP1 PDLIM2 FGD6 FMNL2 FMNL1 LINC01139 CHRD ITK FIGN BRD10 TFPI PTPRC CHORDC1
MIER1 FPR3 TUBE1 LY86 RNF217 SMARCD3 BICC1 PEAR1 ASMT ATF2 B3GALNT1 PER1 FBXW7 TPM4 KIAA0930 BACH1 TRDN DLL4 LUM PMEL BIRC2 FMN2 RPL13P12 ATXN7 LIX1L
ATG12 FREM1 PJA2 TYW1B FOLR2 DOCK4 DOCK3 KDM6A PIBF1 TGFB1 TRAM2 LINC01503 BBS2 LINC02881 PIP4P2 SPART TOGARAM1 C3AR1 LINC01352 DPY19L4 LINC01013 PLEKHA2 TRPC1 HTRA1 PDS5B
IKBIP FMO3 RO60 MRE11 SAMTOR LINC01881 LINC02193 LINC02019 LY6S-AS1 MIR34AHG FHIP2A SPACDR HYCC1 DNAAF9 DNAAF11 BBOF1 PLAAT1 TCIM FMO2 PKD2L2 ARNT BBS12 PDE1C ATAD2B JAZF1
SMCHD1 TFEC PLEKHA4 UACA CCT6A2P FCGR2A CLIP3 MAF CNOT2 ID4 PLB1 TRIM38 USP48 ASB3 SPATA20 BST1 KCND2 BCO2 C1QA METTL4 PHTF2 ATF7IP SOCS5 C2 BBS7
TERF1 CLEC7A DNAJC10 KLF6 FOXJ2 HTR1F CNOT4 CNTLN SNAPC1 SNAPC3 CLDND1 PHF3 SNCG LRRK2 TTC13 MEN1 UHRF2 DNM1P47 FHAD1 TTBK2 FBXO31 FOXP1 PHC3 FRZB DNAJB14
SMAD5 RNF111 PLAT FIRRE TRAPPC11 PLXNC1 FGFR1OP2 AFG2A ASXL3 KLHDC1 MEIS2 TNNT1 BOC EPB41L1 UNC5C PLA2G7 IL18RAP TTC23 MACROD2 BEX5 ART5 ASXL2 DONSON SPATA18 RNASEH2B
LY96 PLCL2 PLD1 ROCK1 CHST11 FCRL6 BASP1 IFFO1 RPL23AP49 DLX5 CHIC2 PFN2 ATP1B3-AS1 JCHAIN RNASEL LXN MS4A6A EBI3 MAFB PITX1 PITX2 FILIP1 CLEC2B PLS3 MICU3
JAM3 ICA1L RNASE6 FGF7 DNAH2 PGBD5 TSHZ3 TSHZ2 TUBG2 PTCHD4 PIPOX SP4 HSPBAP1 TSNAX BIVM JAZF1-AS1 IMMP1LP1 DNAH11 TRAF3IP2-AS1 UCHL1 BAG2 TRIM23 TRIM22 RPL21P16 PDGFRB
SOS1-IT1 PLEKHA8P1 FNIP1 CYBB LYSMD3 CLK1 SMYD2 CMTM3 PTGDS TPK1 USP37 EGLN1 UAP1L1 RPL13P5 MSANTD3 RNF146 FRMPD3 TTC33 CIB2 DNAJB4 PLEKHH2 FER PTBP2 JUN TTYH2

Decreased expression (250):
RTCB, TOM1L1, ECSIT, HTT, TRMT61A, RHOF, TRIM36, SCARNA12, UMPS, HMGCR, NDUFB2-AS1, ATG9B, SEC23B, RPAP1, NECAB3, MVK, TPRN, EEF2, DDX49, UCP2, DOT1L, NCSTN, NUCLEOLIN, DNAJC5, TSSK6,
TUFM, EIF2B1, EIF2B5, HIBCH, HLCS, MBLAC1, HES6, EBNA1BP2, HENMT1, KCNJ2-AS1, SENP3, SDF4, TACC2, SLC67A2, MBTPS1, RDH11, RPUSD3, RPUSD2, RPUSD1, TOR1B, RBM4, DIRAS1, CCT2, MCCC2, MDH2,
RNPS1, EEFSEC, ATPAF2, KCNJ2, CLPTM1, HEXIM1, TUBB1, HMGA1, MED11, CCT7, CCT3, ARRDC4, ATP6AP1, DOCK8-AS1, HDHD5, RRS1, ARID1A, TUBGCP2, EDRF1-AS1, HCG4B, KCNQ5, TSTD1, CYP2D8P, DUSP4, DGUOK-AS1,
RGMB, DNAJC30, TWNK, NIBAN2, RIOX1, RHOA-IT1, DUSP8P5, CCNP, NALF2, TMEM250, RTL6, NCBP2AS2, RETREG1, TTLL13, RAMAC, HARS1, RIOX2, SELENOH, CYP51A1, SEPHS2, PABPC1, DHCR7, ARHGEF26-AS1, RNF26, TRMT6,
ECI1, NHLRC1, NAAA, TMEM238, UQCC3, NDUFA10, DHCR24, TMEM9B, MON1B, SAMD10, ASMTL-AS1, NHLH1, DANCR, ARMC5, SLC33A2, DDX3Y, SYT17, TPM3P6, RPL7L1, DLK1, NCAPD3, MOV10L1, HCFC1, HMGN2P46, DLSTP1,
NBPF3, DGCR8, DUOX2, TPSG1, DNAJC11, DNAJC14, MCAT, MIEF1, SCD, MPND, HMGCS1, SCRN2, TNK2-AS1, SC5D, NAA20, DKC1, TADA2B, TRMT2B, ECE2, RREB1, BDH1, KCNK6, RBFA, RRP7A, CLIC3,
CLIC6, RAB40C, TTLL12, SYN1, TOMM40, ARPC5L, RPP25L, MRPS17, MYH7B, DCXR, HMGB3, EDC3, DHRS11, TMEM254, RIPK3, NACC1, DAG1, MPDU1, TRAPPC6A, DLGAP3, HSPD1, MARS2, SYNGR2, ATP6V1E2, TYSND1,
RANGAP1, SEC14L6, DYNLL2, UBTF, MAPT, IST1, RPS4Y1, TSR1, CLEC9A, HTR1B, RNF208, UFSP1, MEPCE, RPS6KA3, RAC3, ITGB1BP2, RSPH3, BRPF3, DNAAF5, HIC2, ARHGEF26, ECHDC2, MDFI, BOLA1, DDX54,
SECISBP2, TOR2A, DNAJA3, DNAJA4, ATG101, RTN4IP1, EFTUD2, DDOST, SARS2, SEC24C, BRI3BP, RNF5, TRUB2, DDX28, TSFM, RRP1B, REPIN1, MPI, DHRS4, METTL13, BIN3, DUOXA1, BCAS1, DHODH, UBIAD1,
RNF220, TST, SEMA7A, BAG6, TRIM26, TRIM28, RABL6, RPIA, MFN2, ATP6V0D1, ARRB1, RBM15B, NEFH, RPUSD4, EI24, DCAF11, DCAF12, NEDD4L, KCTD5, DIDO1, EIF3B, TTC36, CCNF, GUCD1, TMEM186
